Organism: Mus musculus
Source: MSigDB 2026.2.Mm, Mammalian Phenotype Ontology

Members (5):
Hsd17b3, Zfp521, Gh, Ghr, Pou1f1

Set: MP_DECREASED_PITUITARY_GLAND_WEIGHT
reduction in the average weight of the compound gland suspended from the base of the hypothalamus
Exact source: MP:0008938
